Organism: Homo sapiens
Source: Enrichr library Rummagene signatures
Set type: gene sets mined from supplementary tables of open-access papers
Resource: https://rummagene.com/

Labelled up (1708):
ZNF408, STEAP4, KRT36, POP4, DNAJC25-GNG10, CHMP4BP1, SLC33A1, RHBDD2, SNX3, NCOA3, SRD5A2, SCRN2, FAM171B, NRK, LARP7, MGAT1, ZNF274, RGS6, MARK1, SLC16A8, CACNG6, POLR3GL, BOC, KRT17, SH2B2,
IRF3, RASAL3, MB21D2, UQCC1, COX7B, MYOT, NDUFS7, BATF, GIPR, CAMK2B, SUCLG1, H2AX, ATP5MGL, UQCRH, ETFA, FRMD4A, CXCL17, ZSCAN22, BCL10, TMEFF2, ATP5MG, HMCN1, BTN2A1, RLN3, TIMM10,
RFPL3, RSBN1L, KIAA1191, RNF34, PTS, GPATCH8, CNOT4, ANGPTL4, VRK3, PMP22, RPL38, COPS2, DHX8, CGB3, CDK2, SPATA22, MRPL21, AP1M1, NEU1, COX7A2, SFTPA1, ZNHIT2, UBE2N, VPS33B, KLB,
FGFR1OP2, MED18, TMEM62, TMBIM4, CYP26B1, ABRA, PLA2G1B, PFDN1, CCT4, SGO1, PPM1G, MAT2B, TOMM6, OS9, RNF123, MATK, NR4A1, H4C15, NUDT13, METAP2, HLTF, PSMD12, CFAP65, ALOX15, SLC35D1,
PRP4K, SLC39A1, SPAG8, CCDC160, NAGLU, C1QTNF4, TERF2IP, CHMP4B, AAAS, UQCRHL, PCDHGA11, LUC7L3, NSFL1C, ULBP3, DYNLT4, PCNX2, HTR1D, FAM114A2, COX6A1, ADAP2, CTDSPL2, AP3M1, GH1, FTSJ3, TACR1,
ARL5A, USE1, STIL, ARB2A, DMBX1, ENKUR, PDCD7, TMEM14B, ZNF266, HAUS2, PI4KB, OR10V1, SRP54, ZNF562, GEMIN6, POU6F2, HSP90B2P, ZUP1, OTX2, EIF3M, MCU, RPL36A, PDE12, TBC1D8B, TRAPPC3L,
RYR2, RAB15, NSL1, SMG5, SNRNP70, GALC, JPT1, EEF1A1, VIM, CTSG, MAGED2, H4C14, LALBA, GINS3, FCRLA, CRY1, TRIM23, DDIT4, HSPA1L, VDAC2, MFAP3, SLFN5, EVI5, ZNF716, MYOF,
LHFPL5, POLR2C, CRACD, VPS26C, OR51V1, ERI1, TAF13, AKIRIN2, FYTTD1, PIGV, GSDME, A4GALT, GFM1, NDUFAF1, ARID3C, NUCB2, PIP5K1C, TLE2, DPY30, DNMT3A, GTPBP3, NPHS2, ALDH9A1, ASCC1, METTL6,
MZF1, OR4D5, GHSR, PRR7, SEZ6L, COX6C, BUD31, EFTUD2, GAD2, PNO1, MEAF6, MOXD1, NVL, H4C8, ADAM19, ZKSCAN4, ZC3H4, MRPL13, HPN, PTGIR, MICU1, RASAL1, NQO1, SIGLEC5, CCL3L3,
ANKRD29, XPO5, RBM22, CCDC106, TMEM101, COQ8B, STAM, DFFA, CIAO2A, HEATR5B, PDE1C, HNRNPM, SLC32A1, PRKD1, SLC35E1, ZNF248, MLC1, LIN37, MEGF10, ZNF180, CCR10, LYZL1, RCSD1, GOSR2, RUMY4,
SUOX, CASQ2, SRGAP1, POLR3D, TEX38, GTF2H5, CCDC167, DNAH8, ZNF335, ABCG8, DDX55, HRH3, UBTD2, IQCB1, DCLRE1C, PSMC2, JUN, ULBP1, GABPA, ITPKC, DLGAP4, ALG14, EHD1, STAT3, H4C6,
SESTD1, H4C13, DDIT3, PRKCA, TRIM34, HIGD2B, PDRG1, ADAT3, CD86, GPR108, ABCG5, NFYC, MPEG1, KRT6B, CPA6, FAM53C, CA11, TAF11, GFRA2, ALAD, TMEM14EP, EMP2, USP5, BIK, MRPS23,
FOXA3, ZBTB6, NR2F1, EIF4E2, NXNL1, COMMD8, NFKBIA, RGS7BP, ARHGAP1, SPAG5, ZNF90, DHX35, SPATA2, ZMYND11, GFM2, CYB5B, MTMR9, EID2, APOOL, NDUFB11, CD2BP2, ANXA11, EMC4, MGAT2, STARD3,
NDUFB9, SAE1, SLC8A3, HDAC3, ALKBH2, RPS7, RUNDC3A, GPATCH11, APBA3, MSH4, GET3, PREPL, CITED2, KLHL6, TANGO6, MTOR, SCG5, GPR37L1, DEFA5, VPS45, KRT6C, WFDC10A, RNF149, GULP1, TUT1,
IL20RA, SYVN1, SGSM1, ZCCHC9, HEXIM1, PRICKLE4, RNF6, DDX28, PDE1A, GCM1, SGK2, PMVK, HECW2, LSM10, PLOD1, THG1L, OPHN1, ZNF410, MIPOL1, CD320, EFCAB7, ARMCX5-GPRASP2, ATP13A4, FAM181B, NME1-NME2,
TBL1Y, MAGEB4, AURKAIP1, COL24A1, GSTK1, PTPN21, DHDDS, TIGD2, RBM42, TMEM14A, DCAF11, ZFP1, ZSCAN25, NME5, PARN, ZNF449, MRPL11, TMEM132E, TIPE3, DUSP21, RWDD1, RAB23, SFRP2, AGO3, DACH1,
MALT1, NUF2, PCED1B, SETD7, CCDC163, RPL17, OTUB1, DHX9, CD33, IFT43, LEO1, CRYL1, PXMP4, ZCCHC18, UQCRC2, MOV10, MRPL33, NECAP2, COMMD4, SERAC1, TOMT, DNM1L, WDR37, NINL, NME2P1,
OR9Q1, XAF1, DHRS7, GPR12, ST6GALNAC1, CETN3, TMEM41B, ZBTB8A, RNF150, AURKC, SH3RF2, PP2D1, SPAG1, DERL1, NUP160, RPL22, MATN3, SLC39A9, PPT1, LHB, BANF1, ALKBH1, PPOX, UPK1B, KIRREL3,
PYCR2, VBP1, MSANTD3-TMEFF1, BCAP31, PABPC1L, GPR50, NUP62, MRPS11, COX7A2P2, CNRIP1, ZNF284, STXBP4, KCTD20, PLA2G7, BUB1B-PAK6, PPM1E, RGL3, ABCB4, CDK5RAP1, COPZ1, CCIN, SLC7A2, SLC25A40, VPS13D, REEP1,
DYNLT3, GPKOW, PHETA1, AKR1A1, ZNF462, FDX2, ZNHIT6, NRROS, CNEP1R1, ABCG2, SRSF10, MDC1, ULBP2, RPL37, TIMM9, COA5, MAN2C1, MTRF1, ATP6V1D, POU5F1B, FANCI, TMPRSS6, ZNF709, PAQR8, H4C1,
HS3ST3B1, RARS1, NFX1, FANCM, AP3M2, POLR2B, TIMELESS, SIRAL1, ZNF595, DRC8, PINK1, RNF41, ZNF780B, ACTA2, TAC1, TXNL4B, GPN3, ALG1L2, BTN2A2, IL1B, FAM32A, NOX1, PROP1, RXRG, WDR55,
SRRT, CPLANE2, XKRX, DLK2, CSH2, SNRNP200, AKAP7, PRUNE1, KCNS3, RBM3, NDUFS4, GOLM1, FBXO39, MTERF4, GREB1L, LYSMD3, RPS3, EWSR1, ZSWIM1, ZSCAN5C, RFX6, ZFP62, DIRAS2, GCNT7, NPHP1,
LPCAT2, MAGEB1, SLC19A3, IKZF3, TDP1, SAMD10, NLRP12, DEPTOR, FAM161A, SLC19A2, RPP40, SLAMF6, C1GALT1C1, DNAAF19, SUPT7L, MRPL37, RPUSD4, ADAT1, LAMA4, TRAPPC4, DNTTIP2, NCBP2, RPS26P11, CAMTA1, MRPL3,
GSTCD, CENPN, BLOC1S2, INO80B, ZSCAN10, PIF1, ULK4, RETSAT, DAAM1, DNAJC16, FRK, SV2C, TLN2, NUDT5, SERPINE1, CDC27, TUBGCP3, DCST1, RFPL2, ICE1, OCA2, DACH2, CCT7, C1QTNF2, SMC2,
MS4A2, CDH3, PAK6, MCOLN3, BACE1, GALK2, MTHFD2, SHD, SLC43A1, SPATA13, LRFN5, SYAP1, TMEM116, CLGN, CD69, H4C5, BLZF1, KCNA2, PSMC4, AHSP, UBLCP1, RDH13, FRMD5, RPS25, USP48,
GIMAP6, ZFYVE26, KIAA0825, ERH, CCDC107, PMEL, COA7, MED28, POLR1G, ATXN2, ICAM1, ATP8A2, IGBP1, TCEAL9, SRF, PRKDC, TXLNB, CYB5R5, COXFA4, ITGA10, TIMM17B, EIF2B3, CDK15, ERCC5, TP53,
RMI2, HCCS, HARS2, FGD6, ZNF704, RPS6KC1, SNX1, H2BC5, TMEM208, WDR83OS, MPV17, ZNF490, PRKRIP1, KCNJ8, ST6GALNAC2, RBM10, NAT10, NBR1, RSRC2, GTF2A1, MAD2L1BP, CLXN, NOL9, EPM2AIP1, GMNN,
CENPQ, GBA1, RPL35A, ZNF726, S1PR1, ACTB, RNF180, FRAS1, DNAH6, PLK1, DDB1, SF3B5, MCUR1, LRP4, GUF1, TRPV5, TBX4, MBNL1, GOSR1, ZNF622, BTK, CTSL, CDC7, CHM, RNF25,
GSPT2, CEP19, CADPS2, MTIF2, PRR11, SNAPC2, FCF1, RUMY2, SPIC, ZNHIT3, NUMA1, SEC24C, TECTB, CSTF2, SNUPN, TXNIP, AMER3, ZNF777, TOX, FGD1, PIH1D2, AUTS2, ARID2, DUSP26, TEFM,
DDX10, UBR4, SNCAIP, KTI12, REEP3, ALG8, ZDHHC23, ZKSCAN3, GFPT2, ZSCAN5A, RPS26, COMMD2, GNG7, RPL27, PGR, ENPP1, VPS33A, LRTOMT, BCL7B, MID2, FAM111A, MCM3AP, SLC35F3, ESCO1, HSP90B1,
ZDHHC5, H3C13, WDR31, TMEM144, PELI2, ACTL10, MON1B, ZNF117, ALDOC, EXTL2, TMEM234, SPPL2A, EBI3, PSMD11, WASHC4, TMEM215, UFC1, MBNL3, TRIM58, WEE1, P4HB, AGBL5, RPS20, S100Z, ZBED5,
PGAM2, EGR1, TSG101, SLC60A2, ZNF426, ASB14, TADA3, LTK, SCGN, RECK, CMTR1, KLHL20, LRRC32, TMEM232, RPF1, SENP2, IPO8, GEMIN7, SRSF4, EAF2, HADHB, HIGD2A, NIPAL4, AP3S2, AGAP2,
FARS2, CCL2, MORC4, EEF1A1P5, BATF2, MYL4, LDLR, HS2ST1, ITGA2B, SIRT4, DBX1, DNAI3, AACS, TYK2, ANAPC16, CENPF, PEX6, CCDC97, CSH1, NDUFA2, IER2, RC3H2, LRRC40, RFPL4A, MNAT1,
OR8B8, NUDT4, TATDN3, ZNF846, ZNF732, KNTC1, RPS9, PSIP1, FOXA2, TMEM202, LYZL2, MFAP5, CES1, PARP4, ZNF23, B4GALT3, ADK, BCO2, TAF6, MCM4, ISOC2, NBN, SLC22A3, HADHA, CYP27A1,
HAVCR2, FAM193B, LDLRAD3, MDH2, KIF2C, QRFPR, CCL3L1, MATN2, FRG1, LAIR1, RPL39, CCAR2, CENPL, PIP4P1, CEP70, RAB3IP, HERC6, PPP1R13L, STMN2, ERVFRD-1, VAV1, ATL1, VAV3, PRIM2, ZDHHC11,
TMEM106B, VPS39, CD244, ASAH2, UXT, TARM1, MTBP, GTSF1, LGI1, MXD1, LARP4, RCC1, H4C3, PLAGL1, P3H1, TMEM164, AMN, MGRN1, ZNF212, RGL2, CCDC73, SEC11A, FCGR2A, TSR2, TRIAP1,
ODAD3, RNF130, FMN1, PHGDH, PSMD9, ASRGL1, NDUFB10, KARS1, KDM4A, EPHB6, CD300C, MRPL57, NOC3L, WDR89, DNAJC25, IKBKG, MAGEB2, DENND4A, IGSF23, UBE2I, HARS1, BSDC1, TSLP, SYNE2, CYB561A3,
BMAL1, RARA, ALG3, ITFG2, LIPT1, RPA2, MS4A3, TRIP11, PEX7, MBOAT4, H2AC8, TGFB3, MOSPD2, PAM, KLK5, CSE1L, TMEM79, ARMC10, PLOD2, WBP1, E2F8, KBTBD3, ZNF317, RAD51D, ZFYVE16,
EPRS1, IL31RA, SAMD15, CSRP3, NCKAP1L, LTA4H, LMAN2L, CGB2, CNKSR3, PCTP, EXOSC6, NUDCD3, FDX1, MRPS21, CGB1, BUB1B, FBXO28, DNAJC19, SYT13, NCAM1, RELL2, RUMY3, LIF, TMEM63C, ZBTB14,
PPP2R3C, DNAAF11, GPR63, SF3B6, BTF3L4, TEX11, RCAN2, NUDT17, IMP3, ENO4, CHRNB3, SH3BGRL2, STOX1, LRRC57, RAB14, PAK1IP1, CD177, TARS1, MINDY1, CKAP2, RFX5, TSC22D3, DEPDC1B, MMP7, NFXL1,
ATG12, IFT172, AASDHPPT, CNOT1, HPS5, OR4K2, PCDHGA10, XAB2, TXLNG, C7, PICALM, AK5, CBFA2T3, UBALD2, SFTPA2, ZNF506, PSMB3, ENDOU, PCK1, SLC25A26, SLC28A1, VEGFA, NOB1, PGP, DPAGT1,
ZRSR2, VWA5A, IFT46, ARMCX5, RPLP0, MAN2A2, ADAMTS6, MRPL53, TAX1BP1, NCAM2, EEF2K, MTHFD1L, ATG4C, LMNTD1, SUMF1, PDAP1, UBE2NL, LYRM7, AATF, ZBTB7C, HCAR3, IGHMBP2, ACBD7, DNAJC18, RNF222,
CENPW, KRT6A, PAFAH2, STARD10, IL11, ACP2, GRINA, SIX6, MTNR1B, HELT, IST1, BABAM1, WFIKKN2, LRRC42, HCAR2, MEGF8, CTDSP1, LRP10, IGFL3, EIF1AD, TMED2, RAD51, TXLNA, LIPG, FBF1,
RSRC1, ATXN7L3B, PLPPR4, LAIR2, TMED1, FBXL3, GTF2F2, WDR13, SEMA4B, MBLAC2, HCAR1, NEK9, HYKK, PLXNB3, TPP1, EIF2B1, PPP1R3G, MDP1, PTPRF, NEMF, M6PR, ANO6, PSMC5, DKKL1, SIAH3,
CEACAM20, PLXDC2, SVIL, RHBDD3, ZNF646, PLS1, FSCN2, NUP107, ABHD3, SENP5, KCNH8, SIGLEC14, CCDC28B, DLAT, TFR2, SIGLEC6, NEIL3, CEP120, BLOC1S6, HMOX2, TKFC, HAVCR1, CHPT1, ARHGAP4, CILK1,
TMEM167B, EXD2, HPD, ABHD1, SPI1, ERAL1, PJA2, SYN1, DHPS, NEUROG3, COQ10A, NEK6, BRCA1, ZNF679, CUL2, LYL1, H4C4, RPL22L1, SLC4A11, APBB1IP, OIP5, RFPL1, SNW1, ZFYVE19, TBL1X,
PXT1, CCNDBP1, CNTNAP2, MITD1, WIPF2, NUFIP2, PKLR, HAX1, RPLP0P6, GORAB, ZC3H13, LRRC28, NDC1, BPNT1, JTB, GALM, CD74, CCDC39, MSS51, NMNAT1, ABLIM2, CD52, PORCN, LMTK3, PRC1,
GJA5, SELL, ACP7, BCAR3, NCR1, ACER1, TFPT, GP6, CEP350, LRRC8D, PON3, MARCKS, USP1, LINGO3, HINT1, ANKRD34A, IGFL2, RIC3, EIF3I, IGBP1C, TMEM126B, LIX1L, AP4E1, ZNF692, FNDC5,
SEMA7A, NASP, RNF7, FGF6, MRPL46, RPS12, VPS41, H4C12, TOR1AIP1, CDKL3, GTF2H1, ZNF722, TAF12, RPL10A, FOXD3, TMEM64, HDAC5, SLC17A2, CGB5, AGTPBP1, GTF2H3, GPATCH3, NUDT12, USP30, RPS19,
ATP5MC1, IGFL4, PDCL3, PCDHGA9, CST11, PNKP, EFCAB5, SESN2, GPRASP2, ZNF292, MIXL1, TOMM20, WASF2, PCGF5, SSU72, CMPK1, POLR1B, ZNF551, DBT, SLC2A12, ODAD4, ECH1, GGA3, DNAJC17, GSTM2,
CCL18, GADL1, HAP1, TRHDE, U2AF2, DNAAF10, NCBP2L, OPA3, VPS25, RPS13, ZMPSTE24, NME6, LMBRD2, DYNC2H1, F5, CH25H, OAS2, GPR87, TSEN15, ITGA2, NME2, TESPA1, POLE3, ISLR2, COL8A2,
CEP85L, ELOF1, KPNB1, HES7, OR10G2, MYO6, VCAN, LBR, DTD1, MAP2K6, INTS5, PCLAF, CCBE1, ALDH3A2, PSMD3, SLC25A45, RFC2, TMCO1, SULT2A1, SMG8, CDK7, ACTR6, PCYT1A, AREL1, SLC25A20,
TPRKB, SP8, UBL7, ABCF3, PHAX, MMACHC, ABCD1, PDYN, LATS1, IPPK, HTR6, PRKCSH, EBF2, CHST5, TRIP4, TRAM2, ZNF136, BTN2A3P, TMEM223, ASH2L, PJVK, CGB8, CPVL, YAE1, CRX,
ZMYM1, IGF1, DYNLRB1, KAT7, PGM1, RORB, PDCD6, POLE4, KLRC4, RPUSD2, UGGT1, ZCCHC12, SORL1, MTERF1, TDRKH, MMUT, CES1P1, MN1, POLH, FNTA, HSD17B11, NWD1, TMEFF1, EAF1, POP7,
IL17D, VASH1, RFPL4AL1, AQR, YJU2, ATG7, ECD, EHD3, U2SURP, RAP1BL, EGLN1, CYBA, H2AC4, EIF3L, NOP16, CHST6, NT5E, ZNF221, SMPDL3A, MTMR2, ARMC9, N4BP2L2, PIK3CD, H4C2, PTGR2,
NRBF2, BBS1, NEUROG2, NDRG4, TRAF5, ZNF708, RUMY1, DNAJC2, ZNF735, PLEKHB2, GYPC, MINDY2, TXNDC9, LMAN2, PTRH2, VTN, SOWAHB, EVC, SEPHS2, ITM2A, NME7, KCNMB2, TRIM59, E2F4, TMEM54,
CD274, ASB8, DNAJC24, COPS4, RHOBTB3, DAB1, RAP1B, PRTG, POLR3G, ADAM23, SYTL4, ZNF607, IZUMO1, SLC39A3, RPL36AL, LZIC, GATC, EEF1G, LHCGR, MPP2, ARMC1, TAF7, ENTPD5, COPB2, F2RL1,
B4GALT5, GGCX, ZNF780A, C2CD4B, TRMT11, NMRAL1, GABPB2, CCNK, CHCHD5, TIPRL, LDHA, INTS13, EIF2S3, LEPR, H3C15, LMNB1, CHMP4C, FZD6, ZNF526, UFM1, UBAC2, BCL2A1, ERP29, GABRR1, ANKUB1,
SYTL2, CDC25C, PHACTR4, SMAD7, ITGB4, MYOCD, SAR1B, WDR41, MPV17L2, ANO8, AP3S1, TMEM14DP, SLC4A1AP, IL4I1, ARFGEF3, ORC5, KDM1A, B4GALNT2, MTF2, KLC2, MED17, COPS5, TFPI2, TPD52, TENT2,
EIF2S3B, VPS11, AXDND1, CALM2, DUSP19, USP18, MBTPS2, MTCH2, CTSV, OGFOD2, RUBCN, RSPH4A, MAP3K6, MFAP1, S100PBP, FBXL13, PRICKLE1, MLH1, SLC38A2, PLOD3, FSIP1, SCAF11, POU5F1, CNPY3, P2RX3,
USP41P, ZMAT2, AK2, MAD2L1, KIAA0586, TMEM170A, SH3BP5L, ZMYM3, H4C16, RGS5, METTL16, SYS1, DCTN1, RPS27, ZNF486, ASXL1, METTL13, RNASE1, SNX15, ZRSR2P1, TM4SF19, FILIP1, ZNF718, PTPN14, ZNHIT1,
WFDC10B, ANKRD44, KLRC1, PMFBP1, NME1, H4C9, AP3B1, GH2, KATNAL2, PRKAA2, UBE4B, KRT222, BBS10, H4C11, RUFY4, MRPL30, UTP3, DDX39A, NUP85, COP1, UFL1, PODNL1, RBM43, DNAH11, DEF6,
SRP72, SLC30A6, DNAH12, PRR14, ELMOD3, PCDHB13, FARSA, SLC16A14, ZSCAN5DP, EPSTI1, KDM8, PRPF31, ARL1, HAPLN4, TIMP1, AP4B1, EHHADH, SPTSSB, BBS4, IL18, PRPSAP2, VMP1, RNF121, ACSS1, THUMPD3,
FGL2, BLMH, SLC30A1, NCOA7, ACR, CGB7, ACYP2, PSD3, FUNDC1, NEDD4, SUPV3L1, TATDN1, SPRYD4, NSA2, COASY, EXOC2, LRG1, ZNF691, DGUOK, ZNF668, SLIRP, IK, TACO1, ZDHHC11B, SRSF11,
DMAC2, TOR1AIP2, LRRCC1, TSLIG1, ZDHHC9, MPP7, KEL, TSNAX, MTHFS, TCF7, ALKBH4, ABR, ZCCHC4, ARPC4, VPS36, ZNF728, NCEH1, SRSF8, TTC9C, KIAA0040, ZBTB40, FEN1, UEVLD, SCAMP4, ZNF561,
CCL3, GTPBP10, MRPS12, ALG1, SKA2, ZNF655, TMUB2, COL5A3, MRAS, MARVELD3, PCIF1, FBXW11, SWSAP1, IRF9, PCDHB8, BRF2, KCND2, STARD13, TEKT1, PSMD8, FOXJ3, FAM149B1, KRT16, ZSCAN5B, SRP19,
GTPBP2, UNC50, RUVBL2, ITGB3BP, CHN2, G2E3, ST3GAL6, DTWD1, ZNF235, COX11, ZNF880, CSHL1, PGGT1B, TMEM14C, CHAC2, HM13, RNF182, GRIPAP1, TUBE1, CAMK2N2, H3C14, CCL24, NKX2-2, ATF7, HEXIM2,
CUL9, F3, ZRANB2, CPNE6, RYBP, DLGAP5, CAMKMT, PRR13, EXOSC10, MRPL51, ZSCAN21, MRPS7, CCNC, LEPROT, CFAP70, STYXL1, HEATR5A, REPS1, HNF1B, LRCH2, NMNAT2, KRT86, EIF3F, UMPS, EIF2S1,
HS6ST3, THEM4, FTH1, CCDC43, BICD1, TMEM270, CA1, CWC25

Gene set: PMC8755441-mmc3.xlsx-IRF7-Up-ezh2
Study: PMC8755441
